# GSX2 (GS homeobox 2)

Organism: Homo sapiens
Source: ChEA3 tissue library, colon
Content: genes co-expressed with the factor in samples of this tissue

Co-expressed genes (300):
PAX3, PAX7, ZIC3, LBX1, ZIC4, RP11-216N14.5, SLC32A1, MEGF10, GDF3, ROBO3, TRAPPC13P1, CACNG7, UNCX, TUBA1A, GPR50, SOX3, PTF1A, HES5, IGLON5, PHF21B, TKTL1, TMSB15A, SCRT1, DCX, PDZD4,
SCRT2, IRX1, CELF3, TUBB2B, TTYH1, FGFBP3, SEMA5B, LRRC4B, NKAIN1, BTBD17, PLPPR3, STMN4, FNDC5, SLC6A5, GPR173, CRYGEP, NHLH1, NKAIN4, MAGEL2, ELAVL3, CNTFR, SLC7A3, VANGL2, CRYGC, CRYGFP,
GPC2, DPYSL4, TAGLN3, CRYGD, MAP6, CRB2, CCDC140, TMEM196, PTPRZ1, SLC17A6, FAM181A, NUDT10, ADGRA1, HOXC10, NSG2, WNT7B, CELSR2, GAD2, DCC, GDAP1L1, PLP1, MAGED4B, GNG3, ACTL6B, IGFBPL1,
FABP7, CNTN2, SDK2, SCUBE2, SYT4, SLITRK1, CAMKV, CRMP1, SEPTIN3, ZIC1, WNT7A, MSI1, APLP1, NEUROG2, P2RX3, ARK2C, RHBDL3, DPYSL5, PAX6, TMEM151B, POU4F1, GAP43, ST8SIA2, RCOR2, SPSB4,
PCBP4, NEUROD4, GPM6B, CCDC184, MAP2, SOX1, STMN2, POU3F3, KIF1A, BSN, KIF5C, TMEM185AP1, CHRNA4, RFX4, IGDCC3, PCDH8, BEX1, NCAN, SYT2, LAMP5, TFAP2B, NHLH2, FBLL1, KIF5A, NCAM1,
ATP1A3, CRABP1, ARHGAP33, CCDC160, NACAD, CENPVL1, RP11-141O19.1, MGAT5B, APC2, PIANP, CERS1, MLLT11, MAGED4, CTSLP4, SLIT1, SBK1, FIMP1, MEX3A, POU3F2, STOX2, INA, RND2, RP11-546B8.6, ZNF423, ANOS1,
LRRC55, MYT1, NES, ZDHHC22, PAK3, HDAC6, SALL1, ASTN1, AFF2, RGMA, NEUROG1, RAB6B, DISP3, LRRN1, ELAVL4, SYT11, KRTAP21-1, RIMS3, GDI1, BRSK1, FEZ1, C6orf118, SOX2, EPHA3, FAM219A,
NUDT11, DLL3, FAM131B, EFNB3, SMOC1, PJA1, NLGN3, SALL2, RGS8, IRX3, EPHB1, CTNND2, OR4A11P, OR7E101P, LL0XNC01-240C2.1, LLGL1, LHX5, NAP1L3, SHISA7, BRSK2, XKR7, PNMA8A, RTL5, TUBB3, KCNC1,
RPL10, MAGED1, FGD1, MEIS3, FZD10, CNIH2, DMRTC1B, CADM4, KRTAP10-7, TTBK1, WASF3, KLHDC8A, HOXB1, C1QL4, GRIA2, RAB3C, DLG4, TH, GAL3ST3, GAREM2, ROBO2, EFS, TAFA5, PTPRS, MSANTD3-TMEFF1,
CSPG5, TLCD3B, MRPL9P1, ZMYM3, ASIC4, PRR36, TUBB4A, CACNG4, HS6ST1, PPP1R17, PCDHGB6, PAX2, NREP, TCEAL7, CPXM1, MAPK8IP2, PPFIA4, CLCN4, SRRM4, AC009336.19, KLHL1, BOC, CSRNP3, ADCYAP1R1, C14orf132,
MAGED2, CASKIN1, PABPC1L2B, ANKRD6, DNER, NLGN2, DNAJB5, CENPVL3, RP3-403A15.5, ENO2, ADD2, MTCL3, FAM171A2, KIF3C, NYAP1, GUCA1A, TUBB, LINGO1, B4GALNT4, MCHR1, DRD2, CDH4, PHC1P1, L1CAM, ABAT,
PRDM13, SLC35F1, ANKRD13B, CDKN1C, CELSR3, SLC1A2, PPP1R1A, FAM181B, KIF21B, SMIM10L2A, PURG, GRID2, MAGEE1, SV2A, USP11, RP11-364B14.3, PCDHA2, NPAS3, ADGRB2, INSM1, ARNT2, RP11-572M11.2, ZCCHC12, MEX3B, IRX5
